Organism: Rattus norvegicus
Source: Rat Genome Database disease ontology annotations
Evidence codes: ISO sequence orthology

Genes annotated directly (3):
- Krt1 (keratin 1): ISO from ClinVar PMID:25741868
- Krt16 (keratin 16): ISO from ClinVar PMID:25741868
- Krt9 (keratin 9): ISO from CTD; ISO from ClinVar PMID:20964665

Disease: epidermolytic palmoplantar keratoderma
A palmoplantar keratosis that is characterized by marked hyperkeratosis on the surface of palms and soles.
Identifier: DOID:0080223
Synonyms: epidermolytic palmoplantar keratodermas; epidermolytic Thost-Unna disease; EPPK; EPPK (epidermolytic palmoplantar heratoderma); Greither Keratosis; keratosis of Greither
Parent terms: is a Diffuse Palmoplantar Keratoderma
Child terms with annotated genes: epidermolytic palmoplantar keratoderma 2 (1); epidermolytic palmoplantar keratoderma 1 (2)
